Organism: Drosophila melanogaster
Source: GTRD 18.06
Method: at least one ChIP-seq meta-cluster of the factor in the promoter, -1000 to +100 bp from the transcription start site

Bound genes (32):
CG6409, btsz, Rtnl1, RpL11, Svil, CG9921, Hipk, CG30414, robls54B, SelT, PQBP1, CG30091, eIF2Bdelta, CG42382, CG6583, CG8389, dgrn, snoRNA:CD-24, shn, tRNA:SeC-TCA-1-1, snoRNA:Me28S-A2564, Rbp4, dos, CG14478, crok,
CG31676, lncRNA:CR43887, Papst2, mRpL55, CG8298, mop, Gmppa

Factor: HDAC3 (Histone deacetylase 3)
